hsa-miR-4741
Homo sapiens, Harmonizome dataset TargetScan Predicted Nonconserved microRNA Targets

Link: http://www.targetscan.org/cgi-bin/targetscan/vert_70/targetscan.cgi?mirg=hsa-miR-4741
Set type: microRNA
Association: target gene-microRNA associations predicted using nonconserved miRNA seed sequences
Measurement: association by computational motif search

Genes (597):
SLC39A4 ATP2C1 FABP2 LYPD6 NFRKB PPM1J RGSL1 EPB41L3 SMIM12 SLU7 FAM3B STON1 CHRFAM7A LRRC32 MS4A14 ECE2 SDR16C5 TDRKH PRPF38A ZBTB11 TBC1D30 PHF11 ZNF14 SLC35B4 CCDC68
ADAT3 MSANTD3 KCTD17 CDCA4 PPM1M CLPB PCBP3 KLK11 KCNJ1 CD177 C19orf25 DDR1 TSPAN18 OTOP2 ISX MAB21L1 GATD1 TLE1 TBXA2R DIPK1B LENG9 ZNF573 ZNF212 SPATA8 ZNF382
MAST3 CRTAP ELF5 ZNF609 KANSL2 FBXO10 SLCO3A1 SYT5 GHDC ACOX3 CD99 FOXN1 GCNT2 PTCD2 MAN1C1 CFAP144 HNRNPA0 RIPK1 TANC1 SLC22A15 NEMP1 SPAG8 G6PC1 HOXA1 CYB5R2
ZNF737 DNAH17 PLEK TIFAB TLR6 ULK3 SH2D5 RP1L1 NEK11 SLC7A4 TCEANC GABRR1 DHCR24 TWF2 ZNF500 KCNS2 ZNF671 LRRC4B LEMD2 TRIM9 DNAJA2 CTSA TWIST2 COPZ1 SPECC1L
TCF7 SPINT1 S100A11 LY6H HOXB13 DNAJA4 JADE1 TMPRSS6 GBX2 TRIM44 DOK7 SEZ6L NT5DC3 NINJ2 ZFP2 COG4 ATP6V1C2 CCDC8 MAGI1 WWOX GPR3 CANT1 KRT71 NOL9 FGD3
ZHX3 WNT7A MUC13 CABP5 DRC4 PHF12 IGFBP4 TTC1 INAFM1 ZNF365 IL19 LMO2 SLC13A3 HAGH VWA1 EXOC7 UCP2 SLX4 ATOX1 HOGA1 PTPRE DLX1 TCF4 CNTNAP3B ITSN2
ZDHHC8 JPH3 LILRB2 CHRNA7 PAX3 FXYD6 POGK SIRT6 PIN4 NOTUM OXCT1 TMEM94 TELO2 ASCL2 CARD11 KRT78 SLC26A9 TTYH2 KIF1A SACK1H ADCYAP1 PSMB11 PPP3R2 MITF PPP1R1B
UAP1L1 APBA2 QRICH2 CHST10 SNAPC4 TRIM52 CARINH HCFC2 RNF187 RBBP8NL TIGD6 HLA-B DSTN TMPRSS4 PHF8 FAM43B SCUBE3 KLK2 C7 DALRD3 PHLPP1 PPP1R16A TIPE2 ISL2 HOXA4
EVPLL SMIM24 RAD51B CTLA4 MAN2A2 DHRS4L2 FNBP1 CXCR3 GTSE1 ALPP PIK3IP1 DUSP7 MATR3 GINS3 MFNG GRM1 TICAM2 INSIG2 RNF43 MGLL TREML2 CC2D1A FBXO45 RAF1 ARID3B
COL8A2 RBM22 TMED7-TICAM2 DLX6 POR EFNB3 MEGF6 PGM5 COPS8 PATL1 SMAD2 PKM SRY AASS EMCN FNBP1L TFE3 NUP43 KLHL35 KCNIP3 NAALADL1 U2AF2 RCOR2 CCDC137 SLC11A1
HLA-C METTL8 ARHGEF18 ENTPD2 JUN LTN1 CASP3 F7 ICOS JADE3 HOXA11 SIGLEC12 KLHDC8A ACOT13 SYNGR3 FAM199X ARID5B GPR68 MAN1B1 CYCS PTPN14 AP5M1 F8A1 EDA2R IER3
AK1 RIMS4 FAM163A EREG PGAM5 PRMT6 SLC16A14 SCN2A ALDH1L2 SUFU CACTIN NHP2 ARHGEF4 CABP7 SCRN3 GNAI1 GATAD2B SSNA1 MEGF8 RCSD1 WBP1 PYGB WEE2 TAFA1 RASGRP3
FYRD1 SLC25A18 ODF2 SIGLEC9 MAL2 SOX8 MSC ERBB2 SIRPB1 ATXN7L1 IQGAP1 LNX2 ZBED10P ADIPOQ ASB14 FEZ1 DOK4 SETX SLC25A25 TM4SF18 ENDOV HK2 ME2 ERCC6 CUEDC1
CENPBD1P DPYSL5 SNX11 GPT2 GPRC5A CYP1A1 MUC15 SPRN CAMKK1 GRIN2A CTNND1 ARMH3 SMARCB1 GATAD2A GPRC5B CHMP1B TMEM50A AQP6 ERBB3 NRL CA1 FOLR2 C19orf84 ROR2 UBAP2L
ANKEF1 FBXL7 SYTL4 LRRC8A CHRNG NETO2 ARHGAP23 A1CF MGRN1 SOX7 MGME1 IL12B ENOSF1 VSIR ANTXR1 TTC9 LHX4 PARP12 PDPN MTCH2 MINDY3 DNAJA3 RGS6 DRC7 SLCO1A2
DNMBP NSD3 PLAG1 HOXC9 ZNF35 TCOF1 SMAD5 CNTN2 ZNFX1 HR GRK2 LETMD1 CD1B HPSE KATNB1 FIBIN STX18 TMEM176A PHF19 BCAM ADCY10 USB1 WDR33 CPED1 VASH1
LAYN TVP23A GSC PTAR1 BCDIN3D PTK2 FCRL1 DUSP18 CSTPP1 ALPK1 TREM1 PANX2 FGF14 GMNC SH3BGRL3 CD226 SNAP23 CPSF6 SAYSD1 ZBTB39 CACNA2D4 UMODL1 TMEM218 NPY GLRX
ZNF561-AS1 MFAP4 MYO1D RHOA MGMT YJEFN3 GRB7 TTLL10 XRRA1 CRISPLD1 BEAN1 PRDM6 MMD2 ZSCAN2 COX15 SLC13A5 PALM CRIM1 FAM20A EXTL1 MID2 SRSF2 RPH3A CIMIP5 PREX2
LRRK1 PDE4DIP USP30 ABI3 DPPA2 EPN2 SLC25A44 ZKSCAN2 GNG2 GTPBP1 TFR2 SPINK4 ADAT2 HYAL1 SGTA TFDP1 PCMTD1 LCE3E RTF2 TMEM245 RAPGEF3 ZNF213 NOTCH3 RTN4RL1 USP21
SETD4 GSE1 FKBP5 SBF2 PTPN18 FBXO17 PAK6 CIDEB IL1R1 EIF5AL1 RAB2B SLC35F6 KLK13 LMF1 CLN6 NCK1 PDZK1IP1 CYP3A4 TNFRSF8 NFYC RUNDC1 DGKQ EIF5A DISC1 CCDC3
AP1M2 MAP4K4 GDNF KIR2DS3 IL17A TNFRSF13C RNF115 SLC24A3 MAGEA4 KIR2DL3 ENTREP2 MPIG6B CRIP3 ROMO1 EXOSC6 ZNF594 NR5A1 CYP2S1 PJA2 HEPN1 HLA-DPA1 TRIM8 SORBS3 HSF5 VPS11
CNTNAP3 DDB1 CDC42SE1 KIR3DL1 FHOD3 AWAT2 MMAB ANKRD1 ZBTB9 DBH SLC12A7 HDGFL3 PGC RTF1 P2RX2 ERVFRD-1 SPINT3 XK NFATC2 RAB5A GPATCH8 SPATA2 ZSCAN25 LRIT2 ZNF548
PDZRN3 TPBGL ARMS2 RUNX1 FER1L5 MBD1 SDAD1 ADRA2A TMBIM1 SYT2 FOXD1 SLC9D1 MGAT4A GPR156 LDB1 SIRAL2 NAP1L3 PRR15L RIC3 AHNAK2 PRKAR2A PKP2 SPSB2 TLX1 NECAB1
ZNF2 GPR83 STK33 SYPL2 NR5A2 CPTP DERL3 DOCK5 SLC34A2 SEPTIN3 AQP3 NKAIN2 PRKCA OCIAD1 THBS3 PTGIS CYB5D2 UCP3 TAOK2 MATN2 PEX10 TRAP1
